GO term: tRNA-intron endonuclease complex
Species: Canis lupus familiaris
Database: Gene Ontology annotations
Description: A protein complex that catalyzes the endonucleolytic cleavage of pre-tRNA, producing 5'-hydroxyl and 2',3'-cyclic phosphate termini, and specifically removing the intron.
Identifier: GO:0000214
Synonyms: SEN complex; tRNA splicing endonuclease complex
Parent terms: is a nuclear protein-containing complex; is a endoribonuclease complex
Aspect: cellular component
Evidence codes: IBA biological aspect of ancestor; IEA electronic annotation

Genes annotated directly (4):
- CLP1 (cleavage factor polyribonucleotide kinase subunit 1): part of, IEA
- TSEN2 (tRNA splicing endonuclease subunit 2): part of, IEA; IBA
- TSEN34 (tRNA splicing endonuclease subunit 34): part of, IEA; IBA
- TSEN54 (tRNA splicing endonuclease subunit 54): part of, IEA
